Gene list: protein stabilization (GO:0050821)
Species: Caenorhabditis elegans
Database: WormEnrichr library GO Biological Process AutoRIF Predicted zscore
Set type: genes predicted for the term from their co-expression with genes already linked to it

Genes (200):
acy-2, amt-3, apt-9, arrd-15, arrd-6, ast-1, B0361.4, B0563.6, bug-1, C03H5.6, C09G1.4, C09G5.13, C29H12.6, cab-1, cah-1, cah-2, cal-4, cdka-1, ceh-17, ceh-24, ceh-58, ceh-6, cest-19, cfap-20, cha-1,
cho-1, ckk-1, ckr-1, clh-2, cls-3, cmk-1, cpna-5, D1005.6, D2023.3, daf-19, daf-37, DH11.5, dhs-17, dmd-9, dmsr-3, dmsr-5, dmsr-6, dop-5, drn-1, egl-47, F10E7.9, F28E10.1, F32B4.5, F35A5.8, F46C5.4,
F54C9.7, F54G2.1, fbxa-152, fbxa-222, flp-1, fmil-1, frm-8, frpr-3, gar-2, glb-23, glb-25, glb-3, glc-3, glr-1, glr-5, gnrr-5, gogo-1, gpa-14, gpr-158, grk-1, H01G02.3, H10D18.1, H14E04.3, ing-3, inx-7,
irk-1, jip-1, jmjd-2, jnk-1, K02F2.5, kcnl-1, kcnl-3, kcnl-4, kvs-2, lad-2, lag-1, lgc-10, lgc-38, lgc-4, lgc-56, lgc-57, lgc-58, lim-4, lron-5, lron-6, M02F4.9, M03C11.1, madd-4, mapk-15, mbk-2,
mcp-1, mec-7, mfsd-6, mgl-3, mod-1, mps-1, mtm-6, nca-2, ncx-4, nhr-20, nhr-71, nlr-1, noca-1, npr-16, npr-17, npr-18, npr-2, npr-25, npr-29, npr-3, npr-42, npr-43, npr-7, nrsn-1, nrx-1,
osm-5, otub-4, pag-3, pde-3, pghm-1, picc-1, pie-1, pll-1, pos-1, ppm-1.H, prhg-1, ptp-3, qui-1, R01E6.7, R02D5.6, R02E12.4, R10F2.5, rbf-1, rga-6, rgs-1, rgs-3, rgs-6, rimb-1, ser-2, shw-1,
sipa-1, snet-1, snn-1, snt-3, sol-1, sprr-3, sre-23, srsy-2, ssr-2, sto-2, str-38, sue-1, sul-2, syd-1, T10B5.4, T10G3.8, T13A10.2, T14B4.8, T27A10.2, tbc-8, tmem-132, trk-1, tsp-7, twk-17, twk-30,
tyra-2, tyra-3, ubc-21, unc-119, unc-25, unc-26, unc-30, unc-4, unc-41, unc-79, unc-86, vab-1, VM106R.1, W05E10.5, Y106G6G.2, Y41D4B.1, Y53F4B.12, Y54G2A.26, Y73F8A.5, zig-5, ZK1067.4, ZK1307.7, ZK287.1, ZK54.3, ZK673.11
